# autosomal dominant distal hereditary motor neuronopathy 2

Organism: Rattus norvegicus
Source: Rat Genome Database disease ontology annotations
Evidence codes: ISO sequence orthology; ISS sequence or structural similarity

An autosomal dominant distal hereditary motor neuronopathy that is characterized by onset of slowly progressive distal limb weakness and atrophy with onset between 15 to 25 years of age and that has material basis in heterozygous mutation in the gene encoding heat-shock 22-kD protein-8 (HSPB8) on chromosome 12q24.

Genes annotated directly (4):
- Fbxo38 (F-box protein 38): ISO from ClinVar PMID:16199547
- Hspb1 (heat shock protein family B (small) member 1): ISO from ClinVar PMID:18344398
- Hspb8 (heat shock protein family B (small) member 8): ISO from CTD; ISO from OMIM; ISO from ClinVar PMID:15122253; 1 more
- Mpz (myelin protein zero): ISO from ClinVar PMID:10071056

Identifier: DOID:0111206
Synonyms: autosomal dominant adult spinal muscular atrophy IIA; Charcot-Marie-Tooth disease, spinal, IIA; DHMN2A; distal hereditary motor neuronopathy type 2; distal hereditary motor neuronopathy type 2A; distal hereditary motor neuronopathy, type IIA
Parent terms: is a Charcot-Marie-Tooth disease type 2; is a autosomal dominant distal hereditary motor neuronopathy
